GO Biological Process AutoRIF
Organism: Caenorhabditis elegans
Source: WormEnrichr
Each entry lists genes linked to the term through PubMed papers that mention both.

## positive regulation of TOR signaling (GO:0032008)
Genes: daf-16, rsks-1, daf-2, mrp-1, pmk-1, daf-15, skn-1

## positive regulation of apoptotic process involved in development (GO:1904747)
Genes: lst-4, dyn-1, wee-1.3, rab-5, vps-34

## positive regulation of cell size (GO:0045793)
Genes: unc-53, rog-1, sma-6, let-60, wee-1.3, dbl-1, mpk-1

## positive regulation of chromosome organization (GO:2001252)
Genes: zfp-1, pgl-1, pie-1, lag-2, mes-4

## positive regulation of cytoskeleton organization (GO:0051495)
Genes: zyg-1, lin-5, gpr-1, saps-1, pph-6, nmy-2

## positive regulation of distal tip cell migration (GO:1903356)
Genes: blmp-1, unc-5, lin-29, dre-1, daf-12

## positive regulation of engulfment of apoptotic cell (GO:1901076)
Genes: lst-4, unc-38, dyn-1, wee-1.3, rab-5, vps-34

## positive regulation of fatty acid metabolic process (GO:0045923)
Genes: daf-16, daf-2, C07E3.9, fat-1, nhr-49, pdhk-2

## positive regulation of growth rate (GO:0040010)
Genes: hsp-70, daf-16, daf-2, C07E3.9, hsp-16.2, nhr-49, pdhk-2, cyp-34A9

## positive regulation of lipid transport (GO:0032370)
Genes: dkf-1, daf-16, daf-2, C07E3.9, nhr-49, pdhk-2

## positive regulation of meiotic nuclear division (GO:0045836)
Genes: rog-1, gld-3, let-60, gld-1, gld-2, mpk-1, fem-3

## positive regulation of mitotic cell cycle, embryonic (GO:0045977)
Genes: pcn-1, alh-12, dim-1, mcm-7, lev-11, gpd-3

## positive regulation of mitotic cell cycle (GO:0045931)
Genes: zyg-1, sep-1, pcn-1, alh-12, dim-1, mcm-7, lev-11, gpd-3

## positive regulation of ovulation (GO:0060279)
Genes: gap-1, let-23, lin-3, lin-1, wee-1.3, sur-2

## positive regulation of phagocytosis, engulfment (GO:0060100)
Genes: lst-4, dyn-1, wee-1.3, rab-5, vps-34

## positive regulation of phosphorylation of RNA polymerase II C-terminal domain (GO:1901409)
Genes: ser-2, ser-5, pie-1, spt-4, cdk-9, spt-5

## positive regulation of protein complex assembly (GO:0031334)
Genes: arf-6, daf-4, let-23, zyg-1, lin-3, swsn-4, sma-6

## positive regulation of proteolysis (GO:0045862)
Genes: blmp-1, unc-5, lin-29, dre-1, lgg-1, daf-12

## positive regulation of transforming growth factor beta receptor signaling pathway (GO:0030511)
Genes: arf-6, daf-4, daf-16, sma-6, dbl-1

## postsynaptic membrane organization (GO:0001941)
Genes: nrx-1, lev-9, madd-4, eat-6, lev-10

## pre-mRNA cleavage required for polyadenylation (GO:0098789)
Genes: gpd-2, sydn-1, pfs-2, mes-6, gpd-3

## primary alcohol metabolic process (GO:0034308)
Genes: acr-23, myo-3, egl-4, osm-9, acr-20, arr-1, elo-1, ZK1128.7

## production of siRNA involved in RNA interference (GO:0030422)
Genes: nrde-3, rde-2, rde-1, mut-7, dcr-1, lin-14, rde-4

## protein modification by small protein conjugation (GO:0032446)
Genes: lig-4, gei-17, air-2, ulp-4, smo-1, ubc-9, ulp-1, mif-2

## regulation of cell fate commitment (GO:0010453)
Genes: F15E6.3, lin-28, pha-4, dsl-3, lin-3, lag-2, lin-12, zen-4

## regulation of cell proliferation (GO:0042127)
Genes: mes-1, pie-1, mrpl-36, cpsf-4, fipp-1, gld-1, gld-2

## regulation of double-strand break repair via homologous recombination (GO:0010569)
Genes: spo-11, slx-1, gen-1, xpf-1, him-6, mus-81

## regulation of endosome size (GO:0051036)
Genes: let-23, unc-16, lin-3, unc-101, agef-1, arf-1, rab-5

## regulation of establishment of protein localization (GO:0070201)
Genes: par-6, pkc-3, kin-18, dyn-1, gsk-3, rho-1, par-3

## regulation of locomotion involved in locomotory behavior (GO:0090325)
Genes: daf-18, daf-2, dat-1, unc-13, rho-1, flp-17, dop-1

## regulation of mitotic cell cycle phase transition (GO:1901990)
Genes: cki-1, cul-2, lin-23, gld-1, wee-1.3, cdk-11.1

## regulation of programmed cell death (GO:0043067)
Genes: sbp-1, sir-2.1, hsp-16.2, pgrn-1, pmk-1, brc-1, brap-2, skn-1

## regulation of protein deneddylation (GO:0060625)
Genes: lig-4, cul-3, cif-1, ned-8, mei-1, eif-3.F, mel-26

## regulation of protein modification by small protein conjugation or removal (GO:1903320)
Genes: npr-1, arf-6, srg-36, rab-35, flp-18, F46C5.9, srbc-64

## regulation of sarcomere organization (GO:0060297)
Genes: pat-10, atn-1, dbn-1, lem-2, mup-2, tra-3, emr-1

## regulation of synaptic growth at neuromuscular junction (GO:0008582)
Genes: unc-33, gon-1, emb-9, fbl-1, unc-52, unc-60

## regulation of transcription from RNA polymerase II promoter (GO:0006357)
Genes: zfp-1, htz-1, ama-1, hsp-16.2, pal-1, dpy-22, let-19, dot-1.1

## replication fork processing (GO:0031297)
Genes: egl-1, slx-1, him-18, xpf-1, rad-51, him-6

## response to cadmium ion (GO:0046686)
Genes: eat-3, eat-5, fzo-1, pdr-1, egl-19, lev-10

## response to light stimulus (GO:0009416)
Genes: unc-7, lite-1, gur-3, casy-1, cha-1, prdx-2

